Vitamin B12-responsive methylmalonic acidemia, type cblDv2
Homo sapiens, Orphanet rare diseases and associated genes

Identifier: ORPHA:308442
Parent terms: is a Vitamin B12-responsive methylmalonic acidemia

Associated genes (1):
- MMADHC (metabolism of cobalamin associated D): disease-causing germline mutation(s)
